Organism: Homo sapiens
Source: Enrichr library InterPro Domains 2019
Set type: genes whose proteins contain a domain or belong to a family
Resource: https://www.ebi.ac.uk/interpro/

Genes (21):
- ADAD1 (adenosine deaminase domain containing 1)
- ADAD2 (adenosine deaminase domain containing 2)
- ADAR (adenosine deaminase RNA specific)
- ADARB1 (adenosine deaminase RNA specific B1)
- ADARB2 (adenosine deaminase RNA specific B2 (inactive))
- CDKN2AIP (CDKN2A interacting protein)
- DGCR8 (DGCR8 microprocessor complex subunit)
- DHX9 (DExH-box helicase 9)
- DICER1 (dicer 1, ribonuclease III)
- DROSHA (drosha ribonuclease III)
- DUS2 (dihydrouridine synthase 2)
- EIF2AK2 (eukaryotic translation initiation factor 2 alpha kinase 2)
- ILF3 (interleukin enhancer binding factor 3)
- MRPL44 (mitochondrial ribosomal protein L44)
- NKRF (NFKB repressing factor)
- PRKRA (protein activator of interferon induced protein kinase EIF2AK2)
- SON (SON DNA and RNA binding protein)
- STAU1 (staufen double-stranded RNA binding protein 1)
- STAU2 (staufen double-stranded RNA binding protein 2)
- STRBP (spermatid perinuclear RNA binding protein)
- TARBP2 (TARBP2 subunit of RISC loading complex)

Gene set: Double-stranded RNA-binding domain
